# PID_AP1_PATHWAY

Organism: Rattus norvegicus
Source: MSigDB C2, Enrichment Map gene sets
Note: members projected from human orthologs

Genes (61):
- Fosl1 (FOS like 1, AP-1 transcription factor subunit)
- Ets1 (ETS proto-oncogene 1, transcription factor)
- Fabp4 (fatty acid binding protein 4)
- Ccnd1 (cyclin D1)
- Ccn1 (cellular communication network factor 1)
- Elf1 (E74 like ETS transcription factor 1)
- Cdkn2a (cyclin-dependent kinase inhibitor 2A)
- Jun (Jun proto-oncogene, AP-1 transcription factor subunit)
- Acta1 (actin, alpha 1, skeletal muscle)
- Tcf7l2 (transcription factor 7 like 2)
- Egr1 (early growth response 1)
- Edn1 (endothelin 1)
- Il2 (interleukin 2)
- Gata2 (GATA binding protein 2)
- Myc (MYC proto-oncogene, bHLH transcription factor)
- Atf3 (activating transcription factor 3)
- Tp53 (tumor protein p53)
- Dmtf1 (cyclin D binding myb-like transcription factor 1)
- Il6 (interleukin 6)
- Sp1 (Sp1 transcription factor)
- Agt (angiotensinogen)
- Bag1 (BAG cochaperone 1)
- Plau (plasminogen activator, urokinase)
- Hif1a (hypoxia inducible factor 1 subunit alpha)
- Dmp1 (dentin matrix acidic phosphoprotein 1)
- Jund (JunD proto-oncogene, AP-1 transcription factor subunit)
- Cdkn1b (cyclin-dependent kinase inhibitor 1B)
- Maf (MAF bZIP transcription factor)
- Nfatc2 (nuclear factor of activated T-cells 2)
- Timp1 (TIMP metallopeptidase inhibitor 1)
- Ctnnb1 (catenin beta 1)
- Penk (proenkephalin)
- Creb1 (cAMP responsive element binding protein 1)
- Th (tyrosine hydroxylase)
- Esr1 (estrogen receptor 1)
- Il4 (interleukin 4)
- Atf2 (activating transcription factor 2)
- Col1a2 (collagen type I alpha 2 chain)
- Cbfb (core-binding factor subunit beta)
- Junb (JunB proto-oncogene, AP-1 transcription factor subunit)
- Bcl2l11 (Bcl2-like 11)
- Il5 (interleukin 5)
- Nr3c1 (nuclear receptor subfamily 3, group C, member 1)
- Nfatc3 (nuclear factor of activated T-cells 3)
- Cops5 (COP9 signalosome subunit 5)
- Nts (neurotensin)
- Pten (phosphatase and tensin homolog)
- Ccl12 (C-C motif chemokine ligand 12)
- Mmp9 (matrix metallopeptidase 9)
- Il10 (interleukin 10)
- Mmp1 (matrix metallopeptidase 1)
- Cdk1 (cyclin-dependent kinase 1)
- Gja1 (gap junction protein, alpha 1)
- Mt2 (metallothionein 2)
- Dusp1 (dual specificity phosphatase 1)
- Nppa (natriuretic peptide A)
- Mafg (MAF bZIP transcription factor G)
- Tgfb1 (transforming growth factor, beta 1)
- Ifng (interferon gamma)
- Fos (Fos proto-oncogene, AP-1 transcription factor subunit)
- Csf2 (colony stimulating factor 2)
